Organism: Homo sapiens
Source: ChEA3 tissue library, ovary
Content: genes co-expressed with the factor in samples of this tissue

Co-expressed genes (300):
BACH2, KRTAP3-2, KRTAP3-3, MC3R, MTATP6P7, RP11-702F3.2, KRTAP16-1, MYLK4, GPHB5, RP11-822E23.5, HM190170.1, RP11-330H6.5, POU5F1P4, ST6GALNAC2P1, RP11-485B17.9, FP325331.1, CICP26, SMO, RTL8A, KASH5, OR13C6P, ICE2P1, AC020915.2, AC005105.2, RPS15AP6,
PCP2, PIEZO1P2, CHCHD2P8, RP11-736I10.2, CHTF8P1, RP11-404K5.2, CTD-2509G16.3, DNAJA1P4, YWHAZP7, RP11-165N19.2, MYL12AP1, RP11-20P5.2, BCLAF1P1, OR2S1P, RP11-414C16.1, RP11-438O11.1, SDHCP1, AC109344.1, RP11-561N12.1, LYPLA1P3, TSGA13, ZNF423, EFCAB9, RP11-457D20.2, THPO,
C11orf87, AC092638.2, CGREF1, UBE2D3P3, CYP4F29P, CCDC7, VENTX, NPM1P2, AL121578.7, MTCYBP13, AC004980.9, NPAP1P6, TIMD4, MSL3, SHKBP1, OR7E125P, RP13-150K15.1, RP11-274B21.1, RPS20P21, CFAP52, VN1R78P, GBX1, HSP90B2P, TCAM1P, MISO1,
RPS2P35, CTD-2007N20.1, RNF7P1, RP3-486I3.4, ZNF285BP, CICP13, NGB, TPCN1, GRAMD1C, HCG22, OR2T29, RP11-22C11.1, RP11-209M4.1, TOB2, ATP5F1AP3, OAZ3, GATA1, NLGN4Y, RP11-536C10.1, AKAP8, SLC2A5, FYB2, KRT18P26, NPM1P10, SDCBPP3,
PPP2R2B, C11orf24, TOB2P1, RP11-333E13.4, TMEM145, GVQW1, DCLK3, NEUROG2, AC012454.4, IGHV7-56, DENND2C, CTD-2410N18.5, KRT18P5, DUX4, GLCCI1, MVB12B, EVPL, GPR155, MARVELD3, MKNK2, OR51S1, SEPTIN8, FAM3B, ARIH1, TBC1D4,
GABRA1, AL138479.3, PHF7, RP11-574F21.3, APBB3, CAMK2N1, RP11-179H18.5, JAKMIP2, CPLX3, ANO8, WWOX, KNOP1P4, RP13-347D8.7, VPS4B, ABC13-47656900H15.1, C2orf69, CYP2T3P, ZBTB8B, DNAI4, PPP1R11, SP5, C9orf50, DPRXP6, CTD-2116N17.1, TAF6,
GPR12, OXER1, MTCO3P12, BRD3OS, CNDP1, KRT18P58, PPM1B, AC000095.12, ZNF276, RP11-192C21.1, RFX2, INPP5D, RASGEF1B, ANKLE2, PHETA1, RUNDC1, RP4-718P11.1, LMTK2, RBM6, STON1-GTF2A1L, ERVFRD-3, PLIN5, GGTLC2, RP6-159A1.2, LINC00933,
REXO4, DNAJC18, AC013474.4, FAM167A, SLC26A10P, RP5-859M6.1, ABC12-47964100C23.1, HRH3, RP11-208P4.1, KRT18P21, MVK, PRSS50, MARCHF3, CTC-360J11.4, TBX4, SPACA9, SFSWAP, KHDC1, IFFO2, CICP16, RRP9, RP11-173M1.5, RP11-252A24.2, CSPG4P5, DCAF8L2,
PNPLA4, ZNF132, WFDC1, RP11-259G18.2, BAK1P1, CTC-518B2.8, RP11-30B1.1, RP11-551G24.2, HSPB6, DEPDC4, SIGLEC14, RP11-313E19.1, RPL3P5, CASP16P, RP11-548K12.5, TMCO4, EXOC5P1, HMGB3P1, HINT1P1, AC116050.1, RGS17, PKMP2, PIGA, RP11-551L14.4, SLC17A4,
CTC-281F24.3, RPL3P12, ARRB2, NCKAP1L, NBL1, C20orf202, AC111200.2, LTB4R, CDC20B, PLCD4, TRAV40, SNRNP35, RP11-822E23.6, MTATP6P24, NPM1P46, IL4R, RP1-179P9.3, CFAP299, CTD-2207O23.10, TRIM3, SLC14A2, PCDH11X, RP11-98J23.1, DOK4, IL37,
SALL4P5, GGTLC3, PUS10, FGF9, KAT6B, POM121C, TBCEL, RP11-571F15.2, RP11-228M15.1, STS, SGCA, BRPF1, MTAPP2, GGT8P, HNRNPCP6, RPL29P3, TSEN54, RP11-723O4.3, CTD-2616J11.11, RBFOX3, EIF4ENIF1, PLEKHG2, LCN1P1, DNAH1, ZKSCAN4,
RP13-726E6.2, AC006011.4, EHD3, FDXACB1, PTPRT, SPATA31F2P, GRAPL, ZNF527, HENMT1, KRT8P20, CSRP3, HAUS8, HOXC5, UQCRFS1P3, KLHDC4, CDH8, CBX3P1, RBAK-RBAKDN, NAAA, GLRX3P2, AC092170.1, IL5RA, HADHB, WDR88, IFI27L2

Transcription factor: EN2 (engrailed homeobox 2)
